Organism: Homo sapiens
Source: Human Reference Atlas ASCT+B tables
Organ: spleen
References: https://doi.org/10.1111/j.1365-2362.2006.01626.x; https://doi.org/10.1186/s13059-019-1906-x

Gene markers (3):
- CD4-
- CD8a+
- CD3+

Protein markers (4):
CD27+, CD8+, CD3+, CD45RA-

Cell type: Non-Cytotoxic CD8+ Memory T Cell, spleen
Located in: Periarteriolar Lymphoid Sheath (PALS)
